# L-leucine transmembrane transporter activity

Organism: Pseudomonas aeruginosa PAO1
Source: Gene Ontology annotations
Aspect: molecular function
Evidence codes: IBA biological aspect of ancestor

Enables the transfer of L-leucine from one side of a membrane to the other. L-leucine is 2-amino-4-methylpentanoic acid.

Genes annotated directly: enables, IBA (5):
braB, braD, braZ, PA4757, PA4912

Identifier: GO:0015190
Parent terms: is a neutral L-amino acid transmembrane transporter activity; is a L-amino acid transmembrane transporter activity; is a branched-chain amino acid transmembrane transporter activity
